Organism: Homo sapiens
Source: Harmonizome dataset DISEASES Text-mining Gene-Disease Association Evidence Scores 2025
Set type: disease
Association: gene-disease associations from automated text-mining of biomedical literature
Measurement: association by text-mining

Genes (297):
FGFR2 TWIST1 GLI3 FGFR3 FGFR1 RAB23 MSX2 MEGF8 TCF12 EFNB1 FGF10 RUNX2 FGF8 SHH ARID1B FGF13 ALX4 FGF7 FGF9 FERD3L TWIST2 FGF3 FGF4 FGF2 FGF18
IHH HAND2 GLI1 FGF16 FGF17 FGF22 FGF6 FGF20 FGF5 LMBR1 FGFR4 MSX1 VPREB1 FGF1 SOX9 PTCH1 ZP2 EFNA4 BBS9 BMP4 GLI2 COL2A1 PTPN11 BGLAP FRS2
HOXD13 KIF7 BMP2 TCOF1 IL11RA SMAD6 SRA1 FREM1 CPXM2 DLX5 AXIN2 FGFRL1 CHD7 SP7 ZIC1 SNX13 NOG CYP26B1 SMO ALX3 HRAS DUSP6 AKT1 TGFB1 ARL13B
RET PAX9 IRF6 PRRX1 CTNNB1 ANKUB1 RDH10 DLX2 COL1A1 IBSP PAX3 PITX2 MAPK3 RAB8A CPLANE2 SPRY2 DLX6 JAG1 PAX6 EPHA1 SUFU RAB39B ETV5 SIX3 BMP3
EVC2 DHH MAP2K1 BHLHA9 TBX1 SPP1 RAB38 BARX1 EPHA4 TGFB3 TBX5 ALPL LRIT3 WNT1 TCF3 OFD1 ZEB2 IQCE PIK3CA LRP5 ZNF141 GRB2 COL1A2 RAB10 PROKR2
GDF6 HOXA13 EGF GBX2 FBLN1 FGF23 CDC42EP4 CDH1 RAB28 PIK3CG MYO1H TGFBR1 SNAI1 RAB21 SPRY3 PIK3CB COL10A1 BMP7 PIK3CD CDH2 TGFB2 BMPR1A FBN1 SNAI2 GDF5
OSR2 COL11A1 PDGFRA RAB11A GET4 SOS1 SIX2 CEP19 GREM1 ACAN TBX4 NDE1 BBS1 EFNA2 DLX3 WNT5A RECQL4 ZIC3 RAB3IP WNT7B ALX1 ACTB SPRY4 ETV4 EN1
WNT3A NUDT10 PCDHGB3 SOX2 RAB31 CBL TAAR1 CDON EYA1 WNT9B NTRK1 GAS1 SOX10 TGFBR2 OTX2 FOXC2 WNT3 SATB2 INPP5E RAB17 MYOD1 TP53 BBS7 RAB27A HHIP
BBIP1 EXOC6B ALDH1A2 LMX1B SP8 MECP2 NF1 MC4R MAGEA4 BBS10 TBX3 KIF3A BEND6 DISP1 PTHLH BBS2 AGFG1 IFT27 EXOSC2 BBS4 TCF15 RAB18 SRY FOXF1 RAB6A
ZIC2 GREM2 GATA4 SPRY1 RAB34 ADCY3 SMAD4 MTREX RAB5A ATRN TAS2R3 POLR1A LRP6 MCPH1 C3orf18 NPPC TMEM216 GAPDH RAB3A CCM2 DMP1 FOXP2 CPLANE1 RAB35 CEP290
NOTCH2 ZNF416 MYC SUSD1 WNT10B COL8A2 RILPL1 PIN1 AKIRIN2 NEUROD1 SPECC1L MAF BOC SOST SHOC2 ANOS1 EVC ACVR1 PRKCA CDC45 DHCR7 AKT2 LEF1 VPS13B DVL1
POTEF SFRP1 TFAP2A CFAP47 FMN1 PAX7 NODAL ZEB1 SFRP2 EMCN DYNC2H1 FGR DNAH1 BBS12 ARHGAP32 NIPBL MYF5 PGAM2 RAB13 IGF1 TBX22 KATNB1

Gene list: Acrocephalosyndactylia
A synostosis that results_in craniosynostosis and syndactyly. (Human Disease Ontology, DOID_12960)
